marburg
Homo sapiens, Harmonizome dataset GeneRIF Biological Term Annotations

Set type: biological term
Association: gene-biological term associations from literature-supported statements describing functions of genes
Measurement: association by literature curation

Genes (9):
- BST2 (bone marrow stromal cell antigen 2)
- CD209 (CD209 molecule)
- CTSB (cathepsin B)
- CTSL (cathepsin L)
- HABP2 (hyaluronan binding protein 2)
- MBL2 (mannose binding lectin 2)
- NEDD4 (NEDD4 E3 ubiquitin protein ligase)
- TMPRSS2 (transmembrane serine protease 2)
- TSG101 (tumor susceptibility 101)
